# negative regulation of tumor necrosis factor superfamily cytokine production

Organism: Mus musculus
Source: Gene Ontology annotations
Aspect: biological process
Evidence codes: IEA electronic annotation; ISO sequence orthology

Any process that stops, prevents or reduces the frequency, rate or extent of tumor necrosis factor superfamily cytokine production.

Genes annotated directly (1):
- Cd274 (CD274 antigen): involved in, IEA; ISO

Further genes annotated to more specific terms (73):
Acp5, Adipoq, Akap8, Arg2, Arrb2, Axl, Bcl3, Bpi, C5ar2, Cactin, Cd24a, Chrna7, Cidea, Clec4a1, Clec4a2, Clec4a3, Clec4a4, Cx3cl1, Dicer1, Elf4, Errfi1, Flt3, Foxp3, Fxr1, Gas6,
Gdnf, Ghrl, Ghsr, Gpnmb, Gpr18, Gstp1, Gstp2, Gstp3, Havcr2, Hdac3, Hsf1, Igf1, Il10, Il27ra, Il4, Ilrun, Irak3, Lbp, Ltf, Mc1r, Nfkbil1, Nlrc3, Nod2, Nr1h4, Pomc,
Ptger2, Ptger4, Ptpn22, Ptpn6, Rad21, Rara, Selenos, Siglech, Sirpa, Sirt1, Slamf1, Syt11, Thbs1, Tlr4, Tlr6, Tnfaip3, Trem2, Trim30a, Tspo, Twist1, Twist2, Vsir, Zc3h12a

Identifier: GO:1903556
Synonyms: down regulation of TNFSF cytokine production; down regulation of tumor necrosis factor superfamily cytokine production; down-regulation of TNFSF cytokine production; down-regulation of tumor necrosis factor superfamily cytokine production; downregulation of TNFSF cytokine production; downregulation of tumor necrosis factor superfamily cytokine production
Parent terms: is a negative regulation of cytokine production; is a regulation of tumor necrosis factor superfamily cytokine production
Regulates: negatively regulates tumor necrosis factor superfamily cytokine production
Child terms with annotated genes: negative regulation of tumor necrosis factor production (72); negative regulation of tumor necrosis factor (ligand) superfamily member 11 production (1)
